Disease: intellectual developmental disorder with neuropsychiatric features
Species: Homo sapiens
Database: GenCC gene-disease validity submissions
Identifier: MONDO:0044322

Genes (1):
- SLC45A1 (solute carrier family 45 member 1): limited (autosomal recessive, Ambry Genetics); strong (autosomal recessive, Labcorp Genetics (formerly Invitae)) PMID:27431290 PMID:28434495; strong (autosomal recessive, PanelApp Australia) PMID:28434495 PMID:39003656; strong (autosomal recessive, G2P) PMID:28434495
